Organism: Dictyostelium discoideum
Source: Gene Ontology annotations
Aspect: cellular component
Evidence codes: IBA biological aspect of ancestor

Genes annotated directly (1):
- E2F (transcription factor E2F/dimerisation partner family protein): part of, IBA

Further genes annotated to more specific terms (53):
med6, DDB_G0277311, taf11, repB, gtf2h1, gtf2e1-2, DDB_G0273593, nfyC-2, med14, mnat1, gtf2e1-1, gtf2h5, med9, repD, DDB_G0279179, taf7, taf9, taf2, med4, med11, nfyC-1, cycH, gtf2f2, gtf2a1, gtf2h2,
med20, DDB_G0284281, med31, taf6, med18, gtf2e2, DDB_G0268506, nfyA, taf5, taf1, DDB_G0273391, gtf2a2, gtf2f1, taf12, gtf2h4, gtf2h3, med10, DDB_G0268982, DDB_G0280913, cdk7, med17, DDB_G0277685, DDB_G0285493, DDB_G0281497, nfyB,
taf13, med22, med7

GO term: RNA polymerase II transcription regulator complex
A transcription factor complex that acts at a regulatory region of a gene transcribed by RNA polymerase II.
Identifier: GO:0090575
Parent terms: is a transcription regulator complex; is a nuclear protein-containing complex
Child terms with annotated genes: transcription factor TFIIH core complex (5); transcription factor TFIID complex (13); transcription factor TFIIA complex (3); transcription factor TFIIE complex (3); transcription factor TFIIF complex (2); transcription factor TFIIH holo complex (11); CCAAT-binding factor complex (5); core mediator complex (17); transcription factor TFIIK complex (2)
